Organism: Homo sapiens
Source: Enrichr library lncHUB lncRNA Co-Expression
Set type: genes whose expression correlates most with the named gene across public RNA-seq samples
Resource: https://amp.pharm.mssm.edu/lnchub/

Genes (100):
BBS4, WNT4, MAN1A1, ARL1, STC2, AFF3, C11orf52, PDZRN3, TTC6, GPR142, RIPOR3, NOSTRIN, LMX1B, CYP2U1, FFAR1, SREBF1, ADGRL4, GPR148, PLK2, ERO1B, MAP10, ARL15, TIGD6, ABCC8, CLEC14A,
SIL1, SARAF, C12orf60, KCNA5, RPH3AL, DNAJC1, SEL1L, NUCB2, C1orf21, CFC1, NCBP2L, KCTD3, THYN1, NLRP8, CALY, MYMK, PRSS23, DEPP1, SYT7, SRARP, PRND, FAM174A, CFC1B, SPDEF, TXNDC15,
TMEM63C, NCAPD3, AZGP1, HDC, FAM174B, ELOVL5, ELAPOR1, PIERCE2, TMEM59, DIPK2B, GATA3, CREB3L4, CABP7, GIPR, SCUBE2, XBP1, FOXA1, MGP, TTC12, TMEM25, SIPA1L2, CCDC125, CRYBA2, LRRC53, FGF10,
TTR, ARFIP2, SPAG17, MIPEP, ACAD8, GPR119, GASK1B, AGR3, ABHD2, PCDH12, ARX, HID1, KRTAP3-3, PTPRN2, SMIM14, AR, CCDC110, ZNRF3, YIPF1, KCNK16, NAAA, DNAJC12, ECSCR, BCL6B, FAM241A

Gene list: LINC02101
